Organism: Homo sapiens
Source: Rat Genome Database disease ontology annotations
Evidence codes: IAGP association of genotype and phenotype

Genes annotated directly (1):
- SLC1A1 (solute carrier family 1 member 1): susceptibility, IAGP from OMIM

Disease: schizophrenia 18
A schizophrenia that has material basis in a mutation of the SLC1A1 gene on chromosome 9p24.2.
Identifier: DOID:0070093
Synonyms: schizophrenia susceptibility 18; SCZD18
Parent terms: is a monogenic disease; is a schizophrenia
